mRNA binding
Candida parapsilosis CDC317, Gene Ontology annotations

Binding to messenger RNA (mRNA), an intermediate molecule between DNA and protein. mRNA includes UTR and coding sequences, but does not contain introns.

Identifier: GO:0003729
Parent terms: is a RNA binding
Child terms with annotated genes: mRNA 3'-UTR binding (2); triplet codon-amino acid adaptor activity (115)
Aspect: molecular function
Evidence codes: IEA electronic annotation

Genes annotated directly: enables, IEA (6):
- CPAR2_106110 (uncharacterized protein)
- CPAR2_209890 (uncharacterized protein)
- CPAR2_406030 (uncharacterized protein)
- CPAR2_501970 (uncharacterized protein)
- CPAR2_601900 (uncharacterized protein)
- NOP1 (rRNA methyltransferase)

Further genes annotated to more specific terms (117):
CPAR2_403330, CPAR2_600900, tA(AGC)1, tA(AGC)2, tA(AGC)3, tA(UGC)1, tA(UGC)2, tA(UGC)3mt, tC(GCA)1, tC(GCA)2mt, tD(GUC)1, tD(GUC)2, tD(GUC)3, tD(GUC)4, tD(GUC)5, tD(GUC)6mt, tE(CUC)1, tE(UUC)1, tE(UUC)2, tE(UUC)3, tE(UUC)4, tE(UUC)5mt, tF(GAA)1, tF(GAA)2, tF(GAA)3,
tF(GAA)4mt, tG(GCC)1, tG(GCC)2, tG(GCC)3, tG(GCC)4, tG(UCC)1, tG(UCC)2, tG(UCC)3mt, tH(GUG)1, tH(GUG)2, tH(GUG)3mt, tI(AAU)1, tI(AAU)2, tI(AAU)3, tI(AAU)4, tI(GAU)1mt, tI(UAU)1, tK(CUU)1, tK(CUU)2, tK(CUU)3, tK(UUU)1, tK(UUU)2, tK(UUU)3, tK(UUU)4mt, tL(AAG)1,
tL(CAA)1, tL(CAA)2, tL(CAA)3, tL(UAA)1, tL(UAA)2, tL(UAA)3mt, tL(UAG)1mt, tM(CAU)1, tM(CAU)2, tM(CAU)3, tM(CAU)4, tM(CAU)5mt, tM(CAU)6mt, tN(GUU)1, tN(GUU)2, tN(GUU)3, tN(GUU)4mt, tP(AGG)1, tP(UGG)1, tP(UGG)2, tP(UGG)3, tP(UGG)4mt, tQ(CUG)1, tQ(UUG)1, tQ(UUG)2,
tQ(UUG)3, tQ(UUG)4mt, tR(ACG)1, tR(ACG)2, tR(ACG)3mt, tR(CCG)1, tR(CCU)1, tR(UCU)1, tR(UCU)2, tR(UCU)3, tR(UCU)4mt, tS(AGA)1, tS(AGA)2, tS(CAG)1, tS(CGA)1, tS(GCU)1, tS(GCU)2mt, tS(UGA)1, tS(UGA)2, tS(UGA)3mt, tT(AGU)1, tT(AGU)2, tT(AGU)3, tT(AGU)4, tT(CGU)1,
tT(UGU)1, tT(UGU)2, tT(UGU)3mt, tV(AAC)1, tV(AAC)2, tV(AAC)3, tV(AAC)4, tV(CAC)1, tV(UAC)1, tV(UAC)2mt, tW(CCA)1, tW(CCA)2, tW(UCA)1mt, tY(GUA)1, tY(GUA)2, tY(GUA)3, tY(GUA)4mt
